# ZFP62 (ZFP62 zinc finger protein)

Organism: Homo sapiens
Source: ChEA3 tissue library, other lower GI
Content: genes co-expressed with the factor in samples of this tissue

Co-expressed genes (300):
ZC3H11A, SMAD4, ZNF12, SF3B1, SP3, DHX15, MATR3, FUBP1, MBTD1, DMTF1, SOS1, LEMD3, UBE3A, RBM12, CPSF6, VPS54, TOPBP1, TOP2B, BRAF, BRWD3, LATS1, NHLRC2, AGPS, G3BP1, SMARCAD1,
PUM2, MED23, CSDE1, POLR2B, FBXO3, XPO4, OGT, PDS5A, RASA1, MIB1, UBE4A, SNX13, MARCHF7, TENT2, RBM27, XPO1, CAPN7, ZNF207, MAP3K7, YTHDC2, UBA6, DYRK1A, INTS6L, DCLRE1A, KLHL9,
SMARCA5, NCBP1, ZBTB44, CAND1, ZNF24, PTAR1, GPBP1, CASD1, CANX, C2CD5, TASOR, MED13, STAG2, DDX17, PPP4R3A, ZMYM2, ZNF33A, BTBD1, TMEM168, ZNF780B, NUP54, SNX14, SPAG9, PJA2, SLC35A5,
ZBTB41, RAD21, HS2ST1, IREB2, GPAM, RPRD1A, RBM26, ZBTB11, ZNF146, LRP6, NRAS, NUP133, PGM3, TPP2, MEX3C, PPM1A, UHRF2, ZNF644, RANBP6, MAP4K3, ZMYND11, ZNF638, MSL2, WDR36, ATF2,
EPC2, BCLAF1, PAXBP1, HNRNPLL, CDC23, IPO11, KLHL12, AQR, CHML, NUP58, NUP160, TRAPPC8, ZBTB1, LTN1, SPAST, SACM1L, ZNF45, ZZZ3, PPP6R3, ZNF655, TRAPPC11, GABPA, PPIP5K2, PDCD6IP, ZNF17,
FNBP1L, PHF10, SCYL2, LNPEP, OPA1, NCKAP1, MFN1, USP33, CNOT6, ZNF33B, FEM1B, FAN1, ZDHHC17, NFYA, ZFP28, TBL1XR1, LAMTOR3, SENP6, TIA1, TOMM70, PPP4R3B, PAIP1, AKAP11, FBXO11, RNF138,
FBXO30, PCF11, ZNF711, AGL, EIF3E, RMP64, WDR48, RCBTB2, RCOR3, PLRG1, HP1BP3, MARCHF6, CUL3, BIRC2, FBXL3, CHUK, RELCH, ARL5B, ZNF75D, NUFIP2, TNKS2, IQCB1, MAP2K4, RC3H2, WDR26,
DZIP3, HNRNPU, STAG1, AP1G1, RNF139, UBA5, COG3, ARHGAP12, HECTD1, RGPD6, ZNF700, MON2, MANEA, UBTD2, HECTD2, CHD1, TRIM33, IPO8, NEDD1, RANBP2, USO1, PCMTD2, ZNF84, MAP3K2, CEP120,
FBXW2, MSH6, ZBTB33, ATAD1, ZNF354C, ZNF441, NUP50, GRSF1, NPEPPS, RAP2A, ATF7IP, MYSM1, ZNF248, PDE7A, SCFD1, TRAPPC13, CD46, DIS3, IMPACT, GPD2, PTBP2, PLEKHA8, PRDM10, STRN, CLK4,
PTBP3, FHIP2A, ALG10B, ZNF300, DCUN1D1, HAUS6, MKLN1, MINDY3, TMEM106B, YES1, TMED8, KANSL1L, RABGGTB, TARBP1, SAMTOR, SPRED1, DARS2, SLC25A40, ACAP2, WDR11, THOC1, KTN1, LANCL1, ITCH, IBTK,
CPNE3, PAN3, SKIC3, ZNF510, CUL2, RC3H1, OSBPL9, PIK3C2A, KLHL15, ZNF736, FIGNL1, RBAK, OGA, GUF1, SLC35A1, EIF4G2, SP1, DLG1, DNA2, NADK2, PRKAR1A, SRSF1, RBM12B, NAA30, FAM111A,
FASTKD2, RCHY1, PAFAH1B1, ZNF184, ZNF627, ZNF227, DDX3X, PRKCI, SLC30A9, CCNJ, PPP3CB, PCNX4, HBP1, ZNF334, LIN54, TRIM23, ZFP1, RBBP9, RMND5A, FAM20B, ZFX, USPL1, CEP95, MRPS30, CHIC1
